# PMC2954716 F4

Organism: Homo sapiens
Source: Enrichr library PFOCR Pathways 2023
Set type: genes read from a pathway figure of a published paper
Resource: https://pfocr.wikipathways.org/

Genes (9):
- PDE3B (phosphodiesterase 3B)
- MTOR (mechanistic target of rapamycin kinase)
- RICTOR (RPTOR independent companion of MTOR complex 2)
- EIF4E (eukaryotic translation initiation factor 4E)
- GSK3B (glycogen synthase kinase 3 beta)
- GSK3A (glycogen synthase kinase 3 alpha)
- FOXO1 (forkhead box O1)
- IRS1 (insulin receptor substrate 1)
- IRS2 (insulin receptor substrate 2)

Study: PMC2954716
